Organism: Homo sapiens
Source: miEAA, miRPathDB Reactome mature

microRNAs (9):
- hsa-miR-564
- hsa-miR-2861
- hsa-miR-6797-3p
- hsa-miR-6076
- hsa-miR-34b-3p
- hsa-miR-106a-5p
- hsa-miR-582-5p
- hsa-miR-34a-5p
- hsa-miR-224-5p

microRNA set: SMAC(DIABLO)-mediated dissociation of IAP:caspase complexes
